Organism: Saccharomyces cerevisiae S288C
Source: Gene Ontology annotations
Aspect: biological process
Evidence codes: IBA biological aspect of ancestor

Genes annotated directly (1):
- YHC3 (amino acid transporter YHC3): involved in, IBA

GO term: vesicle transport along microtubule
The directed movement of a vesicle along a microtubule, mediated by motor proteins. This process begins with the attachment of a vesicle to a microtubule, and ends when the vesicle reaches its final destination.
Identifier: GO:0047496
Synonyms: microtubule-based vesicle localization
Parent terms: is a organelle transport along microtubule; is a vesicle cytoskeletal trafficking
